Gene set: cellular response to gamma radiation
Species: Homo sapiens
Database: Harmonizome dataset GO Biological Process Annotations 2025
Description: Any process that results in a change in state or activity of a cell (in terms of movement, secretion, enzyme production, gene expression, etc.) as a result of a gamma radiation stimulus. Gamma radiation is a form of electromagnetic radiation (EMR) or light emission of a specific frequency produced from sub-atomic particle interaction, such as electron-positron annihilation and radioactive decay. Gamma rays are generally characterized as EMR having the highest frequency and energy, and also the shortest wavelength, within the electromagnetic radiation spectrum. (Gene Ontology, GO_0071480)
Link: http://amigo.geneontology.org/amigo/term/GO:0071480
Set type: biological process
Association: gene-biological process associations from curated gene annotations
Measurement: association by literature curation

Genes (17):
- TSPYL5 (TSPY like 5)
- ATM (ATM serine/threonine kinase)
- YAP1 (Yes1 associated transcriptional regulator)
- XRCC6 (X-ray repair cross complementing 6)
- MDM2 (MDM2 proto-oncogene)
- TMEM109 (transmembrane protein 109)
- TP53 (tumor protein p53)
- TLK2 (tousled like kinase 2)
- RPL26 (ribosomal protein L26)
- XRCC5 (X-ray repair cross complementing 5)
- WRN (WRN RecQ like helicase)
- MAP3K20 (mitogen-activated protein kinase kinase kinase 20)
- HRAS (HRas proto-oncogene, GTPase)
- KDM1A (lysine demethylase 1A)
- HSF1 (heat shock transcription factor 1)
- SERPINA2 (serpin family A member 2 (gene/pseudogene))
- CRYAB (crystallin alpha B)
